phospholipase activator activity
Sus scrofa, Gene Ontology annotations

Binds to and increases the activity of a phospholipase, an enzyme that catalyzes of the hydrolysis of a glycerophospholipid.

Identifier: GO:0016004
Parent terms: is a lipase activator activity
Child terms with annotated genes: phospholipase A2 activator activity (1); phospholipase C activator activity (2); phospholipase D activator activity (2)
Aspect: molecular function
Evidence codes: IBA biological aspect of ancestor; IEA electronic annotation; ISS sequence or structural similarity

Genes annotated directly (2):
- CCL3L1 (chemokine (C-C motif) ligand 3-like 1): enables, ISS
- APOC2 (apolipoprotein C2): enables, IBA

Genes annotated directly: enables, IEA (4):
BTK, FYN, LCK, SRC

Further genes annotated to more specific terms (5):
- ARL1 (ADP ribosylation factor like GTPase 1)
- PLAA (phospholipase A2 activating protein)
- PDGFRB (platelet derived growth factor receptor beta)
- ARF4 (ADP ribosylation factor 4)
- PDGFRA (platelet derived growth factor receptor alpha)
